Set: EWS502
Species: Homo sapiens
Database: Harmonizome dataset DepMap CRISPR Gene Dependency
Description: cell line derived from bone (Cancer Cell Line Encyclopedia)
Link: https://depmap.org/portal/cell_line/ACH-000279
Set type: cell line
Association: gene-cell line associations by sensitivity of cell line to gene knockdown
Measurement: relative cell proliferation

Genes (578):
FCGRT ZNF263 PKIB SLITRK3 SPMAP2 HOXD8 GSTCD ETV6 CDH11 RNF216 GTPBP1 ASNSD1 EBF3 CHRNB1 PLBD2 RGS22 TRIM8 PAX7 ZIM2 GTPBP2 ABCF3 MTMR11 IMPDH1 ADAMTSL2 TRIM36
NAALADL2 LRATD2 RHBDD3 SLC7A6 PRLHR SIGLEC5 BIN1 P3H2 MBD6 CPLANE2 PIM3 FLI1 USP13 PDCD4 SPEG KCNH2 MYOM3 FN1 SPATA46 LRRN4CL ZFYVE9 SRSF4 MAP2K6 CTDSP1 KPNA4
TGFA FES ADCYAP1R1 PCDH9 COBLL1 NFE2L1 SLC23A3 ZNF607 BRINP2 PIK3C2G CCDC13 RNF26 TRMT44 HRG SRSF5 KBTBD11 NAA80 FBXW5 GSC MYH2 DSEL KIAA1614 SH3TC1 EMID1 SNX29
FBXO48 ANXA4 NELL2 ZIC3 OR10H4 NANOS2 LEO1 NCLN CNGA4 IGFL4 KIFC1 SLC16A7 EIF4E3 SUSD1 STAG1 B3GALT1 PGLS MPP2 CIBAR2 DAZAP1 FUS UMODL1 SCAF4 SH2B1 THUMPD1
NRBP2 KRTAP1-4 GYG1 SMIM22 PODN SOX2 OCLN SUPT3H CC2D2A ARL14 ABCB8 NPFF NAB2 KRTAP3-3 PRR12 PPIL6 ST6GAL2 OR10G9 IFIT3 TMEM69 JMJD4 ZNF532 OTX2 OSCP1 CCDC78
SECTM1 MAF1 SSX1 DYNLT4 CSTB GPRC5C ATP9A NGLY1 AP3B1 DTX4 XPO6 SP2 SFTPB SLC37A2 PGAM5 TMEM250 CKLF SCARB1 SLC35D1 NOX4 BCL11B ATP2C1 PTGER3 ENPP7 NOX5
GAA DPP8 FTSJ1 SNX5 OR4F15 MAP3K7CL SLC19A1 BTBD6 MON2 DUS1L LRRC15 OR6X1 KLHL24 NOS3 TTC5 FAM228A KIF15 HOMER2 FEZF1 PM20D2 METTL9 ITGB4 USP30 HDGFL2 MTSS2
NT5E TRIM67 TMEM101 KYNU SHMT2 ACTA2 LRRTM4 ADCK2 ATAD2 MAFK FDFT1 SH2D7 GJB4 NOD1 SCRIB TG TTC23 MIEF2 VCF2 PAPPA2 C8orf76 DKKL1 FKBP4 COL14A1 PNPLA7
TACR3 TTLL11 CIMAP1D ATP13A4 CBX1 RNF207 TMEM63B TXNDC17 CLDN1 TXNDC12 GJC3 ADD1 TAS2R7 DUS2 PDPR TMPRSS13 PLEC CNTNAP2 CHRAC1 EPC2 MAPRE1 G6PD HDDC3 WDR59 LAMP3
PYGL ENOPH1 S1PR4 UBE4B PAPOLA RFNG POLE4 SDR9C7 NUDT11 JPH1 PCDH10 GJB3 SLC39A4 PPP4R3A UBALD2 NLGN1 CRYBG1 FAM43A DOK6 ASPSCR1 CHEK2 TPRA1 ZNF385A AQP2 ATRNL1
SIRAL1 INSC TNS1 SMPDL3A NPHP4 FARP1 CENPU BAIAP2L2 C1QB XK TESMIN DMTF1 LYPD6 BCAP31 SEMA4C TNK2 ENC1 SLC13A5 CCL18 UROS PRSS38 CFHR3 GABRA5 POU2F1 OR6S1
ADPRS LUC7L2 ELOA2 P2RY2 NEURL2 ADNP ERCC8 DDI2 SLC25A37 OR2M4 EGR1 MINDY2 EVX2 FCHSD2 YBX3 ACOT4 RNF39 MAST2 NKAPL ANKFY1 CYTH2 TESK2 ALCAM BAIAP3 ONECUT3
LRRC7 KRT83 CRYGD OR2M3 GGCT CLCN1 FURIN DENND4B SST PIP4P1 RIN1 CLDN5 SMPD2 ZNF768 FH HOXD11 IQSEC1 POFUT2 MEIS1 ARHGEF2 ZNF576 CSF2 ESR2 NTNG2 GNG5
NTAN1 ERCC4 OR10G8 TMEM278 ADAMTS2 RNF139 PCCB CHLSN CERKL GLI4 BAG4 PRKAG1 CARNS1 ENSA KIT TDP2 CRTAP SPANXB1 STX12 TSPAN33 RHAG LRRC46 TMEM200B MEPE LRRC24
PCDHGA6 CGRRF1 SKI MYG1 DUSP19 WASL ATP1B3 C2 CD300C TFB1M PREX1 MYL6B TACC1 RGS9 KNG1 NTMT2 CENPP TRPV4 SLC16A1 KALRN OR56B1 ZEB2 SHROOM4 NFATC2IP TRMT61B
CRHR2 DCPS OR8B3 CORO2B YAF2 DSTN E2F2 INPP5A OR2T35 PELI3 C6orf89 BCL2L14 C7orf25 TMEM276 MZB1 MMEL1 GJA1 MRTFA DUXA NLRX1 NSD2 VN1R4 MAP4 OAF GOT2
LIG3 SLC16A6 ERCC1 MAP2K2 CNIH4 MACROH2A1 PLEKHG1 PPIB PITHD1 CIPC CYSRT1 GLRX3 C11orf71 EGLN2 HELZ2 ANKRD7 TRPV2 XXYLT1 DNAJC19 ALOX15B COA3 HSPB9 C3orf70 POLE3 GNLY
PARP6 IHO1 CBX5 CD63 GNA15 ASPM ALPL CDIN1 DGKG SLC20A1 ZFP30 ZNF562 TSNARE1 NMNAT1 PET117 LRPAP1 CBLN1 MAP6D1 CCDC14 ZBTB33 REM1 DEFB119 MAPK11 DHX40 AJM1
ATF5 MUC6 GDPGP1 GIPC3 POU6F1 SCNN1A SSBP2 EMX2 PRKAA2 TMEFF1 ANKRD65 ITPR1 SIRPB2 CEP68 CCDC181 PLK5 ZNF559 IFI44L PLEKHJ1 TMEM209 ADCY6 AP3D1 ZRANB2 CFAP144 LIG1
TNFSF12 GPR27 DAPK1 PFKFB4 CLIC3 FAT4 REP15 CD70 KIF22 NRTN VPS36 MRPL2 PPCDC KCNJ14 DLX1 POLG TNFRSF12A NIF3L1 TMEM125 OR10G4 RILP H1-7 SLC25A47 PET100 AIMP2
BAIAP2 DNPEP ADAT2 PGBD1 NECTIN4 ZNF257 CEPT1 POLG2 HID1 USHBP1 TRMT1L ZBTB40 ZNF503 VWC2 SIGLEC12 DSCC1 PPP2R5E MCTP1 EEF1D LACRT SAYSD1 STN1 MARCHF4 TLCD5 PRTN3
RTN4IP1 GDPD4 PKP4 UVSSA BLZF1 OXGR1 ELAVL1 OR8A1 LRG1 VWA5A HMGXB4 OR2AG2 TMEM61 PRADC1 KRTAP10-3 CPOX MYDGF SDHA STRC CC2D1B CCDC117 RALGDS CEACAM3 OR1N1 SOX21
NLRP7 SH3GL1 LIMK1 CIMAP2 NRIP2 SLC16A8 NBL1 LRRFIP2 AARD JAZF1 RNASEH2C SLC38A2 HES5 SLC24A1 HARS2 PDP2 CEP104 FOXK2 NR0B2 ARL11 TRUB2 IBA57 OR13H1 DHODH APH1A
PBDC1 TSPAN15 BARHL2
